# peptidase activity

Organism: Danio rerio
Source: Gene Ontology annotations
Aspect: molecular function
Further genes annotated only to more specific terms: 338
Evidence codes: IBA biological aspect of ancestor; IDA direct assay; IEA electronic annotation; ISS sequence or structural similarity

Catalysis of the hydrolysis of a peptide bond. A peptide bond is a covalent bond formed when the carbon atom from the carboxyl group of one amino acid shares electrons with the nitrogen atom from the amino group of a second amino acid.

Genes annotated directly (11):
- adamts13 (ADAM metallopeptidase with thrombospondin type 1 motif, 13): enables, IDA (part of proteolysis) PMID:31753928
- capn3b (calpain 3b): enables, IDA (part of protein catabolic process; has input mphosph10) PMID:30773582
- lap3 (leucine aminopeptidase 3): enables, IBA
- lmln (leishmanolysin like peptidase): enables, IBA
- lonp2 (lon peptidase 2, peroxisomal): enables, IBA
- pappa2 (pappalysin 2): enables, IDA PMID:25236600
- pappab (pregnancy-associated plasma protein A, pappalysin 1b): enables, IDA PMID:23430244
- park7 (parkinson protein 7): enables, ISS
- prepl (prolyl endopeptidase like): enables, IBA; IEA
- st14a (ST14 transmembrane serine protease matriptase a): enables, IDA (part of protein processing; has input f2rl1.2) PMID:29301867; IEA
- tll1 (tolloid-like 1): enables, IDA PMID:16518392

Genes annotated directly: enables, IEA (111):
- si:dkey-16l2.17 (si:dkey-16l2.17)
- si:ch73-127m5.1 (si:ch73-127m5.1)
- ovch1 (ovochymase 1)
- anpepla (alanyl aminopeptidase, membrane like a)
- zgc:123217 (zgc:123217)
- si:dkey-21e2.7 (si:dkey-21e2.7)
- masp1 (MBL associated serine protease 1)
- tmprss15 (transmembrane serine protease 15)
- plat (plasminogen activator, tissue)
- ela2 (elastase 2)
- capn12 (calpain 12)
- mpnd (MPN domain containing)
- capn8 (calpain 8)
- apeh2 (acylaminoacyl-peptide hydrolase 2)
- f9bl
- si:ch211-202f3.4 (si:ch211-202f3.4)
- si:dkey-21e2.14 (si:dkey-21e2.14)
- dpp7 (dipeptidyl peptidase 7)
- desi1b (desumoylating isopeptidase 1b)
- cfi (complement factor I)
- tmprss4a (transmembrane serine protease 4a)
- swift (swift)
- prpf8 (pre-mRNA processing factor 8)
- corin (corin, serine peptidase)
- tmprss5 (transmembrane serine protease 5)
- brcc3 (BRCA1/BRCA2-containing complex, subunit 3)
- enpep (glutamyl aminopeptidase)
- gzm3.3 (granzyme 3, tandem duplicate 3)
- zgc:163079 (zgc:163079)
- cela1.2 (chymotrypsin like elastase family member 1, tandem duplicate 2)
- si:dkey-21e2.10 (si:dkey-21e2.10)
- si:dkey-78l4.1 (si:dkey-78l4.1)
- tmprss6 (transmembrane serine protease 6)
- tmprss3b (transmembrane serine protease 3b)
- f7l (coagulation factor VII, like)
- cops5 (COP9 signalosome subunit 5)
- stambpa (STAM binding protein a)
- gzm3.4 (granzyme 3, tandem duplicate 4)
- st14 (ST14 transmembrane serine protease matriptase)
- anpepa (alanyl (membrane) aminopeptidase a)
- mmp11a (matrix metallopeptidase 11a)
- si:dkey-238d18.3 (si:dkey-238d18.3)
- cfb (complement factor B)
- f10 (coagulation factor X)
- gzma (granzyme A)
- si:dkey-21e2.4 (si:dkey-21e2.4)
- eif3hb (eukaryotic translation initiation factor 3, subunit H, b)
- si:ch211-212d10.1 (si:ch211-212d10.1)
- mysm1 (Myb-like, SWIRM and MPN domains 1)
- gzm3.2 (granzyme 3, tandem duplicate 2)
- capn1a (calpain 1, (mu/I) large subunit a)
- tmprss9 (transmembrane serine protease 9)
- si:dkey-32n7.7 (si:dkey-32n7.7)
- tmprss3a (transmembrane serine protease 3a)
- zgc:100868 (zgc:100868)
- si:dkey-78l4.10 (si:dkey-78l4.10)
- stambpl1 (STAM binding protein-like 1)
- wu:fb59b08 (wu:fb59b08)
- prss59.2 (serine protease 59, tandem duplicate 2)
- anpeplb (alanyl aminopeptidase, membrane like b)
- si:dkey-19b23.12 (si:dkey-19b23.12)
- zgc:123295 (zgc:123295)
- ace (angiotensin I converting enzyme (peptidyl-dipeptidase A) 1)
- masp2 (MBL associated serine protease 2)
- si:ch211-51a6.2 (si:ch211-51a6.2)
- si:dkey-78l4.5 (si:dkey-78l4.5)
- wu:fb58h05 (wu:fb58h05)
- cndp1 (carnosine dipeptidase 1)
- desi2 (desumoylating isopeptidase 2)
- hgfac (HGF activator)
- zmp:0000001088 (zmp:0000001088)
- si:dkeyp-93a5.3 (si:dkeyp-93a5.3)
- plg (plasminogen)
- si:dkeyp-50d11.2 (si:dkeyp-50d11.2)
- tmprss13a (transmembrane serine protease 13a)
- capn15 (calpain 15)
- cela1.3 (chymotrypsin like elastase family member 1, tandem duplicate 3)
- zgc:171592 (zgc:171592)
- eif3ha (eukaryotic translation initiation factor 3, subunit H, a)
- capn3a (calpain 3a, (p94))
- procb
- tmprss7 (transmembrane serine protease 7)
- si:dkey-21e2.13 (si:dkey-21e2.13)
- htra2-15 (HtrA serine peptidase 2)
- si:ch1073-280e3.1 (si:ch1073-280e3.1)
- si:dkey-21e2.11 (si:dkey-21e2.11)
- zgc:171509 (zgc:171509)
- capn10 (calpain 10)
- si:ch211-202f3.3 (si:ch211-202f3.3)
- capn5b (calpain 5b)
- cops6 (COP9 signalosome subunit 6)
- stambpb (STAM binding protein b)
- habp2 (hyaluronan binding protein 2)
- eif3f (eukaryotic translation initiation factor 3, subunit F)
- gzm3 (granzyme 3, tandem duplicate 1)
- capn1b (calpain 1, (mu/I) large subunit b)
- ela3l (elastase 3 like)
- hpn (hepsin)
- si:dkey-78l4.8 (si:dkey-78l4.8)
- prss12 (serine protease 12)
- si:dkey-78l4.4 (si:dkey-78l4.4)
- si:dkey-78l4.2 (si:dkey-78l4.2)
- si:dkey-33m11.7 (si:dkey-33m11.7)
- cela1.1 (chymotrypsin like elastase family member 1, tandem duplicate 1)
- tmprss13b (transmembrane serine protease 13b)
- capn2l (calpain 2, (m/II) large subunit, like)
- f2 (coagulation factor II, thrombin)
- apeh1 (acylaminoacyl-peptide hydrolase 1)
- si:dkey-33m11.8 (si:dkey-33m11.8)
- tmprss4b (transmembrane serine protease 4b)
- si:dkey-78l4.7 (si:dkey-78l4.7)

Identifier: GO:0008233
Synonyms: hydrolase, acting on peptide bonds; peptide hydrolase activity; protease activity
Parent terms: is a hydrolase activity; is a catalytic activity, acting on a protein
Child terms with annotated genes: endopeptidase activity (292); ATP-dependent peptidase activity (6); cysteine-type peptidase activity (143); serine-type peptidase activity (137); metallopeptidase activity (146); exopeptidase activity (60); omega peptidase activity (17); ubiquitin-like protein peptidase activity (94); aspartic-type peptidase activity (10); threonine-type peptidase activity (17)
